Organism: Homo sapiens
Source: ChEA3 tissue library, lymphatic
Content: genes co-expressed with the factor in samples of this tissue

Co-expressed genes (300):
DUSP21, OR8D4, KRTAP8-1, AK4P5, MTND3P6, RP11-570J4.2, RP11-480O10.2, NEK4P3, RP11-74D3.2, RP11-417D4.1, MTATP6P4, PGBD4P2, DUX4L29, CNOT4P1, OR11N1P, CYP2C59P, MTCO3P4, PIGFP1, OR6C7P, NF1P7, IPMKP1, RFC5P1, NCOR1P3, RP5-1053E7.3, RP11-432M8.9,
TRIM64C, RP3-455H14.1, AC254952.1, ADAM20P3, LL22NC03-22A12.12, AF238380.8, FGFR3P5, COX6A1P3, MTCO2P8, RP11-52M17.1, ACTG1P13, KRTAP9-9, DPRXP5, NEK4P2, RP11-313I2.10, RP5-1119A7.11, RP11-521C20.1, UBE2WP1, RP11-414H17.2, FAM231C, OR2A3P, HMGN2P24, RP11-158I3.1, SLC25A6P4, RP11-555H23.1,
RP11-302F12.2, PRR23B, KRT8P1, MTCO3P28, SNRPEP3, BMS1P19, RP11-751K21.1, HSPE1P8, MTND4P2, EIF4BP8, AKR1B1P6, RP11-363G10.3, RFPL4AP7, KRT18P3, GLT6D1, RP11-972L6.2, NUTF2P4, AC098831.4, MLNR, DUX4L46, RP11-322E11.1, DUXAP3, C16orf78, SLC9A3P2, UQCRC2P1,
RP11-754I20.1, LIM2, RP11-267D19.2, PABPC1P8, IGLVIVOR22-2, CCNQP1, BCRP6, USP17L15, CICP20, MED15P7, RP3-445O10.1, PRR32, NDUFAF4P2, CCNYL3, KNOP1P5, PABPC1P13, RP5-1174J21.2, SLC25A20P1, RP11-410C4.1, RP11-446P9.1, ARMC8P1, RP11-58K22.2, PSMC1P6, RP11-747H12.7, RP13-39P12.2,
CTD-2410N18.1, RPL36AP6, RPS3AP50, AP001187.11, RP11-305L7.5, CNGA2, RPL23AP36, RP11-131O15.2, OR7E36P, TRIM51CP, RP11-566F5.2, PPP1R26P4, CH507-254M2.5, RP11-119H12.5, ATP5MFP3, RP5-934G17.6, SAA3P, KRTAP10-5, ZNF602P, EIF4E2P2, RP11-738O11.13, RP11-479F13.1, RP11-342M1.6, AC005237.2, MRPL42P6,
GYG1P2, AC092106.1, RP11-412B14.2, RP5-854E16.2, ATP5MC1P6, RP4-560B9.6, MTATP6P16, RNF17, NUTF2P2, BPIFB4, RP11-536P16.2, CDC37P1, CAP1P2, AC068137.13, HNRNPA3P16, WFDC13, RP11-244K5.6, AC104843.4, OR7E83P, KLF18, AC008065.1, RP11-2C24.5, RP11-690C23.5, RP11-379F4.1, RP11-550C4.4,
RP11-167N4.4, CLNS1AP1, GSTA5, RP11-641C17.1, FOXN4, NPM1P30, RP11-272G22.2, CTBP2P7, AMD1P2, RP4-673D20.6, RP11-107P7.6, BAK1P2, ZSCAN5DP, ST13P16, AC009362.2, ARL2BPP10, ABC7-42391500H16.4, RP11-267J23.4, DNAJA1P5, RP11-428G5.1, RP11-553D4.2, AC026271.5, ST13P10, CTAGE10P, OR13J1,
NUTM2HP, AC005300.5, RP11-560I19.2, SAXO2, PDHA1P1, CAMKV, RP11-326L17.1, DHH, PDZPH1P, PRR25, RP11-254A17.1, FAM204BP, AC002553.4, AC208162.1, AC225828.1, AC254847.1, RP11-443F16.1, AC078899.1, GRM7, RPL7P31, ZNF474, ATP5F1AP7, KB-67B5.12, CTD-2224J9.7, XXYAC-YRM2136_A.2,
RPL32P28, RP11-417L14.1, RP11-325E14.5, YWHAZP8, RPS6P7, TOPAZ1, GLULP3, KCTD9P4, LA16C-60G3.8, FAM231A, CH507-254M2.4, AC254788.1, LRRC3C, RP3-472M2.2, OR6M1, RPS26P4, RP11-1365D11.1, TMPRSS11F, RP11-10F11.2, RP11-341D18.6, REXO1L12P, NDUFB4P1, PPIHP1, PKDREJ, RP11-91A18.1,
RP11-556O9.4, RP11-561N12.6, AE000660.4, RTN3P1, METTL8P1, MTND6P32, SRIP3, OR2Z1, RP11-311B14.1, TXNP1, RP11-247I13.3, CATSPERT, RP11-157L10.1, RP11-204C16.4, RPL9P30, RP11-851M3.1, FKBP4P6, RP11-603J24.7, PSMC1P9, RP11-54C4.2, FGF20, RBPJP6, NF1P8, GGT8P, NRBF2P4,
RP11-76H14.2, RP1-128O3.6, OR4D1, RP11-690C23.3, SRRM4, TRGVB, RP11-57C13.5, SPMIP11, RP11-956J14.2, ZNF679, CLUHP4, RP11-364L4.1, HTATSF1P1, AP000563.2, RP11-325L12.5, GLDCP1, CTC-463N11.1, KLK15, DUX4L28, OR2AK2, RP11-254G11.1, TGIF1P1, RPL23AP90, CHCHD3P3, RP11-350G24.2,
TCP10L, AC004076.9, CDC42P3, RPS10P20, DGAT2L6, PWWP2AP1, RP11-476B13.2, CNN2P10, TMEM232, RP11-309P22.1, RP11-697N18.2, CTD-2515H24.1, EIF4A1P9, RP11-74E24.2, XRCC6P1, PGAM1P10, KRT18P18, OR10K1, DEFB4B, RPL23AP71, HNRNPA1P56, CTC-422A18.2, RP11-269C4.1, PRSS44P, EEF1E1-BLOC1S5

Transcription factor: ZNF735 (zinc finger protein 735)
